Organism: Homo sapiens
Source: HGNC gene groups

Members (3):
- CELSR2 (cadherin EGF LAG seven-pass G-type receptor 2)
- CELSR1 (cadherin EGF LAG seven-pass G-type receptor 1)
- CELSR3 (cadherin EGF LAG seven-pass G-type receptor 3)

Gene group: CELSR cadherins (CELSR)
References: PMID:23481196, PMID:28268172.
Identifier: HGNC group 1189
Parent terms: subgroup of Major cadherins (CDH)
